anterior mesenteric artery
Danio rerio, Alliance of Genome Resources curated wild-type expression

An artery deep in the trunk that connects the dorsal aorta to the supraintestinal artery.

Identifier: ZFA:0005080
Synonyms: AMA; rostral mesenteric artery
Parent terms: is a artery
Aspect: zebrafish anatomy

Genes expressed here (3):
- acta2 (actin alpha 2, smooth muscle): (Larval:Protruding-mouth, RNA in situ) PMID:19539756; (Larval:Day 4, RNA in situ) PMID:19539756
- ren (renin): (Larval:Day 5, RNA in situ) PMID:26202224; (Larval:Protruding-mouth, RNA in situ) PMID:26202224; 1 more
- tagln (transgelin): (Larval:Protruding-mouth, RNA in situ) PMID:19539756; (Larval:Day 4, RNA in situ) PMID:19539756
